ZHX3 (zinc fingers and homeoboxes 3)
Homo sapiens, ChEA3 tissue library, hematopoietic

Content: genes co-expressed with the factor in samples of this tissue

Co-expressed genes (300):
CENPVL1, RP11-141O19.1, KRTAP5-5, NKAPL, GS1-115G20.2, KRTAP5-7, PTAFR, RP11-177A2.5, SLC39A13, OR2L6P, DPRXP1, BMS1P7, RP11-745I13.1, SF3B3, RPL9P3, FDX2, ATP5PDP1, TNFSF15, RPS7P2, LAS1L, RFPL3, SIRT2, GNL1, STEAP1B, GDF11,
TVP23CP1, AC093838.4, IFT140, RP11-249L21.2, RPSAP22, NLGN1, RP11-457M11.6, PARP4P3, MCF2L, RBM6, MPND, RPS19P6, FUBP3, RP11-313I2.5, AC005041.11, MTNR1B, RP11-252I14.1, PRDX3P1, COQ10BP2, HSH2D, GTF2F1, PYGL, GART, GIMAP7, RP11-140L24.4,
ACOT1, VPS9D1, TPTE2, CASP8AP2, ACE, NTPCR, ELP1, LPIN1, GSTM2, MFSD11, NDEL1, AC105052.1, RP11-1017G21.3, ACAP3, FOXD4L4, HDAC5, KDELR1, NUP214, RSPRY1, GAPDHP15, NUDCD3, NBPF7P, ACOT2, AC118758.1, COA1,
LMTK1, VN1R2, ZNF600, SCN9A, RPL23AP59, MAMSTR, DEXI, KIAA0753, RLF, EEF1AKMT3, AC107982.4, LMX1A, BMS1P1, PARP4, PLCXD1, WSCD2, HIPK2, SPIN1, SHARPIN, UBE2D3P1, EIF3G, MARCHF2, PTPN20, RP11-334A14.2, SH3GL3,
SCML4, RP11-343B5.1, CIB1, NR6A1, ELP2, FAM124B, VSTM5, BLM, RPL17P50, IDSP1, SDHAP2, PLA2G4B, RP11-261C10.7, LINC00265-2P, PANK2, HOOK2, RP11-797H7.1, BHLHE41, LRTM2, SVIL, PRR16, SGCA, CALCOCO1, RPL26P30, IL18R1,
RPS20P4, ZNF34, DDX39AP1, MTRR, DUS3L, VCP, DUX4L26, RP3-472M2.2, HOXA5, PAFAH2, TEX14BP, CHRNG, LDHC, RPL30P7, NPIPA5, OR2L8, NPIPA8, CTSA, GABARAP, B3GALT4, RP11-680E19.1, ZIM2, CTD-2370N5.3, ERCC6, WDR83OS,
MMP17, RP3-452M16.1, C6orf163, NIF3L1, RP11-266L9.1, RP11-384K6.6, ATP2A2, RP11-583F24.3, RP11-396M11.1, GPAT3, PLGLB1, AC244489.1, BCL7B, RNASEH1, PHACTR1, THRAP3P1, KLF5, RBM11, MAP4, SLC46A3, ACP6, CPAP, FKBP2, RP11-9L18.2, BUD23,
SRPX2, FLG2, RP11-218F4.2, AC004980.9, ARGFXP1, CACNB1, ARHGEF33, AAMDC, RP11-163E9.1, SNRNP40, POT1, CTD-2369P2.10, DYNLL1P7, MCOLN3, IQANK1, SAMD9L, PARP1P1, COLGALT1, CHRNA2, CEACAM19, F2RL2, ALG9, DNASE1, DPPA4, TTC6,
MEGF9, KANK1, CTD-2161E19.1, DTNA, IDS, MTCL2, THRAP3, RAD52, RP11-648O15.1, NDUFA5P11, KCNJ8, INTS14, ZBTB37, STAG3, CCDC149, RP11-730G20.2, RTCB, SMARCD1, ABCC13, FAM151B, TMEM209, UNC79, PDLIM3, C11orf52, AP000936.1,
CEP83, RP11-512F24.1, RNASEH1P1, GSDMC, PTBP3, DCLK2, MEAK7, NFASC, RP11-756A22.7, ODCP, DLGAP1, HAPLN3, VWA3B, SRSF12, RP11-9J18.1, USP47, SLC27A1, RPL23AP82, RP5-1041C10.3, RPS26P28, RP11-123C21.2, RP11-10G12.2, CDH12P2, RP13-258O15.1, NHLRC2,
SURF6, MRPL17, RPS15AP17, TAF6, CENATAC, FAM86DP, USP17L6P, SSBP2, DNAJA3, FTH1P12, RP4-796I17.5, CASP6, RP1-76C18.1, MCHR2, EIF1, PODNL1, RPL4, BPTF, CYLC2, SLC7A9, ZNF354A, SPRTN, ZNF660, RPL41, AP000619.5,
SIRT1, SGPP2, CPT2, SARDH, AC008065.1, YJU2B, RP11-208P4.1, MICAL3, PPFIBP1, SYNC, WDR19, TUNAR, MRRF, CILK1, KARS1P3, GDNF, CLDN11, ALG11, NEDD8, CLCN2, BEAN1, LHX3, ARGFX, RPL17P44, NPM1P42
